# Golgi associated kinase family (GASK)

Organism: Homo sapiens
Source: HGNC gene groups

References: PMID:30188967.

Members (6):
- FAM20A (FAM20A golgi associated secretory pathway pseudokinase)
- FAM20B (FAM20B glycosaminoglycan xylosylkinase)
- FAM20C (FAM20C golgi associated secretory pathway kinase)
- FJX1 (four-jointed box kinase 1)
- GASK1A (golgi associated kinase 1A)
- GASK1B (golgi associated kinase 1B)

Identifier: HGNC group 1637
